Organism: Rattus norvegicus
Source: Rat Genome Database disease ontology annotations
Evidence codes: ISO sequence orthology

Genes annotated directly (1):
- Reg1a (regenerating family member 1 alpha): ISO PMID:10348814

Disease: Hypergastrinemia
The presence of an excess of gastrin in the blood, commonly the result of gastrin-secreting tumors (gastrinomas).
Identifier: DOID:9006840
Parent terms: is a blood protein disease
